GO term: chromosome organization
Species: Dictyostelium discoideum
Database: Gene Ontology annotations
Description: A process that is carried out at the cellular level that results in the assembly, arrangement of constituent parts, or disassembly of chromosomes, structures composed of a very long molecule of DNA and associated proteins that carries hereditary information. This term covers covalent modifications at the molecular level as well as spatial relationships among the major components of a chromosome.
Identifier: GO:0051276
Synonyms: chromosome organisation; DNA condensation
Parent terms: is a organelle organization
Child terms with annotated genes: sister chromatid segregation (36); transcription-dependent tethering of RNA polymerase II gene DNA at nuclear periphery (9); sister chromatid cohesion (18); chromosome condensation (11); telomere organization (19); maintenance of DNA repeat elements (2); kinetochore organization (10); chromosome organization involved in meiotic cell cycle (9); DNA conformation change (4)
Aspect: biological process
Evidence codes: IEA electronic annotation; IMP mutant phenotype; ISS sequence or structural similarity

Genes annotated directly (2):
- hcpA (HP1-like protein): acts upstream of or within, IMP PMID:16524908
- pif1 (DNA helicase): acts upstream of or within, ISS

Genes annotated directly: involved in, IEA (4):
smc3 smc2 smc1 smc4

Further genes annotated to more specific terms (90):
- aif (apoptosis inducing factor)
- atr1 (ATR subfamily protein kinase)
- bub1 (BUB family protein kinase)
- DDB_G0268216 (hypothetical protein)
- DDB_G0268430 (hypothetical protein)
- DDB_G0269406 (hypothetical protein)
- DDB_G0269502 (hypothetical protein)
- DDB_G0270150 (centrosomal protein 103 kDa)
- DDB_G0271400 (hypothetical protein)
- DDB_G0272294 (hypothetical protein)
- DDB_G0273139 (hypothetical protein)
- DDB_G0273611 (hypothetical protein)
- DDB_G0274275 (hypothetical protein)
- DDB_G0274915 (hypothetical protein)
- DDB_G0275129 (hypothetical protein)
- DDB_G0275929 (hypothetical protein)
- DDB_G0276779 (WD40 repeat-containing protein)
- DDB_G0276977 (hypothetical protein)
- DDB_G0278431 (hypothetical protein)
- DDB_G0278587 (hypothetical protein)
- DDB_G0278701 (condensin-2 complex subunit D3)
- DDB_G0279329 (hypothetical protein)
- DDB_G0279501 (hypothetical protein)
- DDB_G0280249 (hypothetical protein)
- DDB_G0281419 (hypothetical protein)
- DDB_G0282689 (hypothetical protein)
- DDB_G0283099 (HEAT repeat-containing protein)
- DDB_G0283681 (STAG domain-containing protein)
- DDB_G0284147 (hypothetical protein)
- DDB_G0284219 (hypothetical protein)
- DDB_G0284241 (proteasome component region PCI domain-containing protein)
- DDB_G0285287 (hypothetical protein)
- DDB_G0285313 (hypothetical protein)
- DDB_G0286375 (hypothetical protein)
- DDB_G0287069 (hypothetical protein)
- DDB_G0287899 (hypothetical protein)
- DDB_G0287975 (hypothetical protein)
- DDB_G0288819 (hypothetical protein)
- DDB_G0289421 (hypothetical protein)
- DDB_G0289581 (GCN5-related N-acetyltransferase)
- DDB_G0290449 (GCN5-related N-acetyltransferase)
- DDB_G0290509 (centrosomal protein 55 kDa)
- DDB_G0291285 (hypothetical protein)
- DDB_G0291894 (hypothetical protein)
- DDB_G0291896 (hypothetical protein)
- DDB_G0292006 (GCN5-related N-acetyltransferase)
- DDB_G0292066 (hypothetical protein)
- DDB_G0293212 (hypothetical protein)
- DDB_G0293918 (hypothetical protein)
- DDB_G0293984 (condensin-2 complex subunit D3)
- DDB_G0295735 (transmembrane protein)
- dhcA (cytoplasmic dynein heavy chain)
- dnapkcs (DNA-dependent protein kinase subunit)
- eco1 (GCN5-related N-acetyltransferase)
- gskA (GSK family protein kinase)
- H1 (calmodulin-binding protein)
- H3a (histone H3)
- H3b (histone H3)
- H3c (histone H3)
- H3v1 (histone H3 domain-containing protein)
- H3v2 (histone H3 domain-containing protein)
- hop2 (hypothetical protein)
- hus1 (checkpoint clamp complex protein)
- kif10 (kinesin family member 10)
- kif13 (kinesin family member 13)
- kif2 (kinesin family member 2)
- kif4 (kinesin family member 4)
- ku70 (ATP-dependent DNA helicase)
- ku80 (ATP-dependent DNA helicase)
- mad1 (mitotic spindle assembly checkpoint protein 1)
- mre11 (3'-5' exonuclease)
- msh5 (DNA mismatch repair protein)
- nat13 (GCN5-related N-acetyltransferase)
- ndc80 (kinetochore protein Ndc80)
- nola1 (Gar1 family protein)
- nup107 (nucleoporin 107)
- nup133 (nucleoporin 133)
- nup155 (nucleoporin 155)
- nup98 (hypothetical protein)
- pppA (protein phosphatase 2A scaffold subunit)
- psrA (protein phosphatase 2A regulatory subunit)
- rad50 (DNA recombination/repair protein)
- rae1 (WD40 repeat-containing protein)
- rfa1 (OB fold-containing protein, nucleic acid binding)
- sun1 (SUN domain-containing protein 1)
- top1 (DNA topoisomerase I)
- top2 (DNA topoisomerase II)
- top2mt (DNA topoisomerase II)
- top3 (DNA topoisomerase III)
- tubC (gamma tubulin)
